Organism: Homo sapiens
Source: miEAA, miRTarBase mature

microRNAs (8):
- hsa-miR-30c-5p
- hsa-miR-615-3p
- hsa-miR-125b-5p
- hsa-miR-16-5p
- hsa-miR-181b-5p
- hsa-miR-320a-3p
- hsa-miR-331-3p
- hsa-miR-18a-3p

microRNA set: RPS12
